Organism: Mus musculus
Source: miEAA, GO Annotations indirect mature

microRNAs (39):
- mmu-miR-488-3p
- mmu-miR-466d-5p
- mmu-miR-181b-5p
- mmu-miR-382-3p
- mmu-miR-7a-5p
- mmu-miR-758-3p
- mmu-miR-149-5p
- mmu-miR-146a-5p
- mmu-miR-3475-3p
- mmu-miR-503-5p
- mmu-miR-466k
- mmu-miR-362-5p
- mmu-miR-706
- mmu-miR-210-3p
- mmu-miR-425-5p
- mmu-miR-16-5p
- mmu-miR-7b-5p
- mmu-miR-1912-3p
- mmu-miR-471-3p
- mmu-miR-223-3p
- mmu-miR-362-3p
- mmu-miR-709
- mmu-miR-9-5p
- mmu-miR-1941-3p
- mmu-miR-21a-5p
- mmu-miR-340-5p
- mmu-miR-3108-5p
- mmu-miR-126a-5p
- mmu-miR-669b-5p
- mmu-miR-29b-1-5p
- mmu-miR-33-3p
- mmu-miR-329-3p
- mmu-miR-676-3p
- mmu-miR-466i-5p
- mmu-miR-743a-3p
- mmu-miR-743b-3p
- mmu-miR-466l-5p
- mmu-miR-298-5p
- mmu-miR-301b-3p

microRNA set: negative regulation of activated T cell proliferation (GO:0046007)
